Phenotype: Neoplasm of the tongue
Species: Homo sapiens
Database: Human Phenotype Ontology gene annotations
Description: A tumor (abnormal growth of tissue) of the tongue.
Identifier: HP:0100648
Parent terms: is a Abnormality of the tongue; is a Neoplasm of the oral cavity
Child terms with annotated genes: Hamartoma of tongue (24); Squamous cell carcinoma of the tongue (2); Lipoma of the tongue (1)

Genes with this phenotype in their diseases (17):
- AKT1 (AKT serine/threonine kinase 1): Meningioma (ORPHA:2495, very rare)
- BAP1 (BRCA1 associated deubiquitinase 1): Meningioma (ORPHA:2495, very rare)
- CASP10 (caspase 10): Autoimmune lymphoproliferative syndrome (ORPHA:3261, very rare)
- FAS (Fas cell surface death receptor): Autoimmune lymphoproliferative syndrome (ORPHA:3261, very rare)
- FASLG (Fas ligand): Autoimmune lymphoproliferative syndrome (ORPHA:3261, very rare)
- GJB2 (gap junction protein beta 2): KID syndrome (ORPHA:477, very rare)
- GJB6 (gap junction protein beta 6): KID syndrome (ORPHA:477, very rare)
- KAT6B (lysine acetyltransferase 6B): Blepharophimosis-intellectual disability syndrome, SBBYS type (ORPHA:3047, occasional)
- NF2 (NF2, moesin-ezrin-radixin like (MERLIN) tumor suppressor): Meningioma (ORPHA:2495, very rare)
- PDGFB (platelet derived growth factor subunit B): Meningioma (ORPHA:2495, very rare)
- PIK3CA (phosphatidylinositol-4,5-bisphosphate 3-kinase catalytic subunit alpha): Meningioma (ORPHA:2495, very rare)
- SMARCB1 (SWI/SNF related BAF chromatin remodeling complex subunit B1): Meningioma (ORPHA:2495, very rare)
- SMARCE1 (SWI/SNF related BAF chromatin remodeling complex subunit E1): Meningioma (ORPHA:2495, very rare)
- SMO (smoothened, frizzled class receptor): Meningioma (ORPHA:2495, very rare)
- SUFU (SUFU negative regulator of hedgehog signaling): Meningioma (ORPHA:2495, very rare)
- TERT (telomerase reverse transcriptase): Meningioma (ORPHA:2495, very rare)
- TRAF7 (TNF receptor associated factor 7): Meningioma (ORPHA:2495, very rare)

Further genes annotated to more specific terms (26):
TMEM231, WRAP53, PDE6D, DYNC2H1, PLCB4, WDPCP, CEP120, NEK1, EDN1, KIF7, INTU, GNAI3, DDX59, ZRSR2, C2CD3, TOPORS, OFD1, TMEM216, CPLANE1, MAN2C1, TMEM107, MDM4, FAM149B1, TCTN3, KIAA0753,
KIAA0586
